interleukin-4 receptor binding
Mus musculus, Gene Ontology annotations

Binding to an interleukin-4 receptor.

Identifier: GO:0005136
Parent terms: is a cytokine receptor binding; is a growth factor receptor binding
Aspect: molecular function
Evidence codes: IDA direct assay; IEA electronic annotation; ISO sequence orthology

Genes annotated directly (3):
- Cd300lf (CD300 molecule like family member F): enables, IDA PMID:26124135
- Il4 (interleukin 4): enables, IEA
- Pibf1 (progesterone immunomodulatory binding factor 1): enables, IEA; ISO
